Organism: Aspergillus nidulans FGSC A4
Source: Gene Ontology annotations
Aspect: molecular function
Evidence codes: IBA biological aspect of ancestor; IMP mutant phenotype

Genes annotated directly (1):
- ANIA_04443 (5-methyltetrahydropteroyltriglutamate-homocysteine S-methyltransferase): enables, IMP PMID:12954077; IBA

GO term: methionine synthase activity
Catalysis of the reaction: (6S)-5-methyl-5,6,7,8-tetrahydrofolate + L-homocysteine = (6S)-5,6,7,8-tetrahydrofolate + L-methionine.
Identifier: GO:0008705
Synonyms: 5-methyltetrahydrofolate-homocysteine S-methyltransferase activity; cobalamin-dependent methionine synthase activity
Parent terms: is a S-methyltransferase activity
